Organism: Homo sapiens
Source: miEAA, miRWalk GO mature

microRNAs (53):
hsa-let-7a-5p, hsa-let-7b-5p, hsa-miR-1-3p, hsa-miR-101-3p, hsa-miR-103a-3p, hsa-miR-10a-5p, hsa-miR-10b-5p, hsa-miR-124-3p, hsa-miR-125b-5p, hsa-miR-1301-3p, hsa-miR-130b-3p, hsa-miR-149-5p, hsa-miR-155-5p, hsa-miR-16-5p, hsa-miR-17-5p, hsa-miR-185-5p, hsa-miR-186-5p, hsa-miR-18a-3p, hsa-miR-18a-5p, hsa-miR-192-5p, hsa-miR-193b-3p, hsa-miR-197-3p, hsa-miR-19b-3p, hsa-miR-21-5p, hsa-miR-215-5p,
hsa-miR-218-5p, hsa-miR-221-3p, hsa-miR-222-3p, hsa-miR-26b-5p, hsa-miR-27b-3p, hsa-miR-302d-3p, hsa-miR-30a-5p, hsa-miR-30d-5p, hsa-miR-320a-3p, hsa-miR-324-3p, hsa-miR-328-3p, hsa-miR-331-3p, hsa-miR-335-5p, hsa-miR-339-5p, hsa-miR-34a-5p, hsa-miR-361-5p, hsa-miR-372-3p, hsa-miR-374b-5p, hsa-miR-455-3p, hsa-miR-505-3p, hsa-miR-615-3p, hsa-miR-7-5p, hsa-miR-760, hsa-miR-874-3p, hsa-miR-877-3p,
hsa-miR-92a-3p, hsa-miR-92b-3p, hsa-miR-98-5p

microRNA set: GO0043484 regulation of rna splicing
